microRNA set: mir-3084
Organism: Mus musculus
Source: miEAA, miRBase Family precursor

microRNAs (2):
- mmu-mir-3084-1
- mmu-mir-3084-2
